Histone
Saccharomyces cerevisiae, YeastEnrichr library Pfam Domains 2019

Set type: genes whose proteins contain a domain or belong to a family

Genes (9):
CSE4, HAP5, HHT1, HHT2, HTA1, HTA2, HTB1, HTB2, HTZ1
